Organism: Gallus gallus
Source: Gene Ontology annotations
Aspect: biological process
Evidence codes: IEA electronic annotation; IEP expression pattern; ISS sequence or structural similarity

Genes annotated directly (4):
- NPR2 (natriuretic peptide receptor 2): involved in, IEA
- PROX1 (prospero homeobox 1): involved in, IEP PMID:11789987; IEA
- NR2F2 (nuclear receptor subfamily 2 group F member 2): involved in, IEA
- SYK (spleen associated tyrosine kinase): involved in, ISS

Further genes annotated to more specific terms (8):
- FLT4 (fms related tyrosine kinase 4)
- BMPR2 (bone morphogenetic protein receptor type 2)
- PTPN14 (protein tyrosine phosphatase non-receptor type 14)
- SVEP1 (sushi, von Willebrand factor type A, EGF and pentraxin domain containing 1)
- CCBE1 (collagen and calcium binding EGF domains 1)
- LGALS8 (galectin 8)
- TIE1 (tyrosine kinase with immunoglobulin like and EGF like domains 1)
- A0A8V0XX09

GO term: lymph vessel development
The process whose specific outcome is the progression of a lymph vessel over time, from its formation to the mature structure.
Identifier: GO:0001945
Parent terms: is a animal gross anatomical part developmental process; part of vasculature development
Child terms with annotated genes: lymph vessel morphogenesis (9); lymphatic endothelial cell differentiation (3)
